positive regulation of heart rate
Gallus gallus, Gene Ontology annotations

Any process that activates or increases the frequency or rate of heart contraction.

Identifier: GO:0010460
Parent terms: is a regulation of heart rate; is a positive regulation of heart contraction
Child terms with annotated genes: positive regulation of heart rate by epinephrine-norepinephrine (1)
Aspect: biological process
Evidence codes: IEA electronic annotation

Genes annotated directly: involved in, IEA (6):
A0A8V0ZHG0, EDN2, EDN3, GCH1, KCNQ1, SLC1A1

Further genes annotated to more specific terms (1):
ADRB1
